# Neutrophil extracellular trap formation

Organism: Mus musculus
Source: miEAA, KEGG mature

microRNAs (181):
mmu-let-7b-5p, mmu-let-7e-5p, mmu-miR-101a-3p, mmu-miR-103-3p, mmu-miR-106b-5p, mmu-miR-10a-5p, mmu-miR-10b-5p, mmu-miR-1188-5p, mmu-miR-1192, mmu-miR-1195, mmu-miR-1199-5p, mmu-miR-124-3p, mmu-miR-125a-3p, mmu-miR-1264-3p, mmu-miR-126a-3p, mmu-miR-127-3p, mmu-miR-129-5p, mmu-miR-1306-5p, mmu-miR-133a-3p, mmu-miR-136-5p, mmu-miR-137-3p, mmu-miR-139-5p, mmu-miR-140-5p, mmu-miR-141-3p, mmu-miR-142a-3p,
mmu-miR-143-3p, mmu-miR-145a-5p, mmu-miR-146b-5p, mmu-miR-148a-3p, mmu-miR-148b-3p, mmu-miR-149-5p, mmu-miR-150-5p, mmu-miR-151-5p, mmu-miR-152-3p, mmu-miR-153-3p, mmu-miR-155-5p, mmu-miR-15a-5p, mmu-miR-17-5p, mmu-miR-181a-5p, mmu-miR-182-5p, mmu-miR-185-5p, mmu-miR-188-5p, mmu-miR-1894-5p, mmu-miR-192-5p, mmu-miR-1960, mmu-miR-199a-3p, mmu-miR-19b-3p, mmu-miR-1a-3p, mmu-miR-1b-5p, mmu-miR-200b-3p,
mmu-miR-200c-3p, mmu-miR-203-3p, mmu-miR-206-3p, mmu-miR-207, mmu-miR-208a-5p, mmu-miR-20a-5p, mmu-miR-212-3p, mmu-miR-214-3p, mmu-miR-216a-5p, mmu-miR-216b-5p, mmu-miR-22-3p, mmu-miR-223-3p, mmu-miR-24-3p, mmu-miR-26a-5p, mmu-miR-27a-3p, mmu-miR-2861, mmu-miR-290a-5p, mmu-miR-291b-3p, mmu-miR-292a-5p, mmu-miR-297a-5p, mmu-miR-297b-3p, mmu-miR-298-5p, mmu-miR-29a-3p, mmu-miR-29b-1-5p, mmu-miR-29b-3p,
mmu-miR-29c-3p, mmu-miR-301b-3p, mmu-miR-3064-5p, mmu-miR-3082-3p, mmu-miR-3082-5p, mmu-miR-3085-3p, mmu-miR-3086-3p, mmu-miR-3089-5p, mmu-miR-3095-5p, mmu-miR-3097-5p, mmu-miR-30b-3p, mmu-miR-30e-5p, mmu-miR-3102-3p, mmu-miR-3104-5p, mmu-miR-3108-5p, mmu-miR-323-5p, mmu-miR-324-3p, mmu-miR-326-3p, mmu-miR-329-3p, mmu-miR-330-5p, mmu-miR-335-3p, mmu-miR-339-5p, mmu-miR-340-5p, mmu-miR-342-3p, mmu-miR-342-5p,
mmu-miR-343, mmu-miR-344f-3p, mmu-miR-3473a, mmu-miR-3473c, mmu-miR-34a-5p, mmu-miR-34b-5p, mmu-miR-362-3p, mmu-miR-362-5p, mmu-miR-363-5p, mmu-miR-370-3p, mmu-miR-377-3p, mmu-miR-378a-3p, mmu-miR-381-3p, mmu-miR-384-3p, mmu-miR-425-5p, mmu-miR-448-3p, mmu-miR-451a, mmu-miR-466a-3p, mmu-miR-466b-3p, mmu-miR-466c-3p, mmu-miR-466d-3p, mmu-miR-466d-5p, mmu-miR-466e-3p, mmu-miR-466f, mmu-miR-466f-3p,
mmu-miR-466f-5p, mmu-miR-466h-5p, mmu-miR-466i-3p, mmu-miR-466i-5p, mmu-miR-466j, mmu-miR-466k, mmu-miR-466l-3p, mmu-miR-466l-5p, mmu-miR-466m-3p, mmu-miR-466m-5p, mmu-miR-466n-3p, mmu-miR-466n-5p, mmu-miR-466o-3p, mmu-miR-466p-3p, mmu-miR-466q, mmu-miR-467f, mmu-miR-467g, mmu-miR-488-3p, mmu-miR-495-3p, mmu-miR-509-5p, mmu-miR-5101, mmu-miR-5125, mmu-miR-5127, mmu-miR-5129-5p, mmu-miR-5135,
mmu-miR-539-3p, mmu-miR-541-5p, mmu-miR-546, mmu-miR-665-3p, mmu-miR-666-3p, mmu-miR-667-3p, mmu-miR-669b-5p, mmu-miR-669f-3p, mmu-miR-669m-3p, mmu-miR-669m-5p, mmu-miR-677-5p, mmu-miR-680, mmu-miR-692, mmu-miR-694, mmu-miR-698-3p, mmu-miR-705, mmu-miR-706, mmu-miR-709, mmu-miR-741-3p, mmu-miR-758-3p, mmu-miR-7a-1-3p, mmu-miR-7a-2-3p, mmu-miR-7a-5p, mmu-miR-7b-5p, mmu-miR-804,
mmu-miR-873a-5p, mmu-miR-876-5p, mmu-miR-878-5p, mmu-miR-882, mmu-miR-9-5p, mmu-miR-99b-5p
